Relations of Homo sapiens SOST in curated interaction databases, through Pathway Commons

SOST interacts with AHCYL1 (BioGRID) [PMID 33961781]; AHCYL2 (IntAct/BioGRID) [PMID 28514442, 33961781]; AP2A1 (IntAct/BioGRID) [PMID 28514442, 33961781]; ASPHD1 (BioGRID) [PMID 22206666]; BRF1 (BioGRID) [PMID 22206666]; CMAS (BioGRID) [PMID 33961781]; CRYBG1 (BioGRID) [PMID 33961781]; CSH2 (IntAct/BioGRID) [PMID 28514442, 33961781]; CSNK2B (IntAct/BioGRID) [PMID 22206666]; DCAF5 (IntAct/BioGRID) [PMID 28514442, 33961781]; ESR2 (IntAct/BioGRID) [PMID 22206666]; ETV4 (IntAct/BioGRID) [PMID 22206666]; EYA1 (IntAct/BioGRID) [PMID 22206666]; FCER1G (IntAct/BioGRID) [PMID 22206666]; FPR3 (IntAct/BioGRID) [PMID 22206666]; GBP1 (BioGRID) [PMID 22206666]; GLDC (IntAct/BioGRID) [PMID 28514442, 33961781]; GNAQ (BioGRID) [PMID 22206666]; GPR20 (IntAct/BioGRID) [PMID 22206666]; GTF2I (IntAct/BioGRID) [PMID 28514442, 33961781]; HERC2 (IntAct/BioGRID) [PMID 28514442, 33961781]; HGFAC (IntAct/BioGRID) [PMID 22206666]; HLA-DPB1 (IntAct/BioGRID) [PMID 28514442]; HSPA1L (IntAct/BioGRID) [PMID 22206666]; IFNGR2 (IntAct/BioGRID) [PMID 22206666].
SOST interacts with IMPDH1 (IntAct/BioGRID) [PMID 28514442, 33961781]; INSM1 (IntAct) [PMID 22206666]; KCNC1 (IntAct) [PMID 22206666]; KCNC3 (IntAct/BioGRID) [PMID 22206666]; KCNC4 (BioGRID) [PMID 22206666]; KCTD10 (IntAct/BioGRID) [PMID 28514442, 33961781]; KPNA4 (IntAct/BioGRID) [PMID 28514442, 33961781]; KRAS (IntAct/BioGRID) [PMID 22206666]; KRT13 (IntAct/BioGRID) [PMID 22206666]; LAD1 (IntAct/BioGRID) [PMID 22206666]; LRP2 (IntAct/BioGRID) [PMID 28514442, 33961781]; LRP4 (IntAct/BioGRID) [PMID 21471202, 28514442, 33961781]; LRP5 (IntAct/BioGRID) [PMID 15908424, 21471202, 28514442, 33961781]; LRP6 (IntAct/DIP/BioGRID) [PMID 15908424, 21471202, 21944579, 28514442, 33961781]; MR1 (IntAct/BioGRID) [PMID 22206666]; NEURL4 (BioGRID) [PMID 33961781]; NUDT8 (BioGRID) [PMID 33961781]; PLEKHF2 (IntAct/BioGRID) [PMID 32296183]; PMPCB (IntAct/BioGRID) [PMID 28514442, 33961781]; PPP1R12A (BioGRID) [PMID 33961781]; PRMT6 (IntAct/BioGRID) [PMID 28514442, 33961781]; PSMG1 (BioGRID) [PMID 33961781]; PSMG2 (IntAct/BioGRID) [PMID 28514442, 33961781]; PSMG3 (IntAct/BioGRID) [PMID 28514442, 33961781]; SIRT1 (IntAct/BioGRID) [PMID 28514442, 33961781].
SOST interacts with SORL1 (IntAct/BioGRID) [PMID 28514442]; SPOP (IntAct/BioGRID) [PMID 28514442, 33961781]; SRRT (IntAct/BioGRID) [PMID 28514442, 33961781]; TNKS (BioGRID) [PMID 33961781]; TNKS2 (BioGRID) [PMID 33961781]; USP16 (BioGRID) [PMID 33961781].